Abnormality of bone marrow stromal cells
Homo sapiens, Human Phenotype Ontology gene annotations

Identifier: HP:0012129
Parent terms: is a Abnormal bone marrow cell morphology

Genes with this phenotype in their diseases (1):
- RPS14 (ribosomal protein S14): Myelodysplastic syndrome associated with isolated del(5q) chromosome abnormality (ORPHA:86841, occasional)
